Tonsil-L2-MBC Derived Early PC Precursor
Homo sapiens, Enrichr library Azimuth 2023

Set type: marker genes of a cell type
Resource: https://azimuth.hubmapconsortium.org/

Genes (9):
PRDX4, MZB1, SSR4, DAOA-AS1, XBP1, SPAG4, ITM2C, FKBP11, IGHG3
